Organism: Homo sapiens
Source: DisGeNET, all sources
Class: Disease or Syndrome

Score 0.1 to 0.3 (19):
- KIF1A (kinesin family member 1A)
- CACNA1E (calcium voltage-gated channel subunit alpha1 E)
- HSD17B4 (hydroxysteroid 17-beta dehydrogenase 4)
- LMNB1 (lamin B1)
- MAG (myelin associated glycoprotein)
- OPA1 (OPA1 mitochondrial dynamin like GTPase)
- ALDH18A1 (aldehyde dehydrogenase 18 family member A1)
- CNTNAP1 (contactin associated protein 1)
- AIMP1 (aminoacyl tRNA synthetase complex interacting multifunctional protein 1)
- PEX16 (peroxisomal biogenesis factor 16)
- DNM1L (dynamin 1L)
- BCAP31 (B cell receptor associated protein 31)
- STUB1 (STIP1 homology and U-box containing protein 1)
- EMC1 (ER membrane protein complex subunit 1)
- ATP8A2 (ATPase phospholipid transporting 8A2)
- GBA2 (glucosylceramidase beta 2)
- IRF2BPL (interferon regulatory factor 2 binding protein like)
- FA2H (fatty acid 2-hydroxylase)
- L2HGDH (L-2-hydroxyglutarate dehydrogenase)

Score below 0.1, mostly text-mined (2):
ANPEP, SPG11

Disease: Atrophy of corpus callosum
UMLS: C0431370
